Organism: Drosophila melanogaster
Source: FlyBase phenotype annotations (phenotypic class, or the anatomical structure affected)

Genes whose perturbation gives this phenotype (1):
- Egfr (Epidermal growth factor receptor): Egfr<f7> PMID:28306127; Egfr<top-CA> PMID:28306127

Phenotype: spiracular histoblast nest abdominal 5
Histoblast nest of abdominal segment 5. It forms an attachment between the epidermis and the spiracle in the larva (Hartenstein, 1993) and generates the spiracle and perispiracular epidermis of the adult during metamorphosis (Ninov et al., 2007).
Identifier: FBbt:00001831
Parent terms: is a spiracular histoblast nest abdominal; part of larval abdominal segment 5
